# Interseptum

Organism: Rattus norvegicus
Source: miEAA, Published expressed tissue mature

microRNAs (273):
rno-miR-7a-5p rno-miR-130a-3p rno-miR-186-5p rno-let-7a-1-3p rno-miR-487b-3p rno-miR-98-5p rno-miR-381-3p rno-miR-324-5p rno-miR-352 rno-miR-674-3p rno-miR-505-3p rno-miR-335 rno-miR-1224 rno-miR-22-5p rno-miR-200b-3p rno-miR-541-5p rno-miR-211-5p rno-miR-675-3p rno-miR-347 rno-miR-122-5p rno-miR-181b-5p rno-miR-193a-5p rno-miR-379-5p rno-miR-129-2-3p rno-miR-25-3p
rno-miR-20a-5p rno-miR-320-3p rno-miR-361-3p rno-miR-193a-3p rno-miR-126a-3p rno-miR-129-1-3p rno-let-7d-3p rno-miR-21-5p rno-miR-299a-5p rno-miR-181a-1-3p rno-miR-24-3p rno-miR-411-3p rno-miR-3588 rno-miR-99a-5p rno-miR-144-3p rno-miR-362-3p rno-miR-211-3p rno-miR-146a-5p rno-miR-296-5p rno-miR-653-5p rno-miR-379-3p rno-miR-326-3p rno-miR-376b-3p rno-miR-142-5p rno-miR-135b-5p
rno-miR-3085 rno-miR-127-3p rno-miR-300-3p rno-miR-434-3p rno-miR-672-5p rno-miR-29c-5p rno-miR-222-3p rno-miR-3573-3p rno-let-7b-3p rno-miR-34b-5p rno-miR-382-5p rno-miR-92a-3p rno-miR-10b-5p rno-miR-338-3p rno-miR-30a-3p rno-miR-204-5p rno-miR-7b rno-miR-377-3p rno-miR-19a-3p rno-miR-218a-5p rno-miR-146b-5p rno-miR-16-5p rno-miR-451-5p rno-miR-23a-3p rno-miR-429
rno-miR-192-5p rno-miR-361-5p rno-miR-185-5p rno-miR-26a-5p rno-miR-376a-3p rno-miR-101b-3p rno-let-7b rno-miR-30c-5p rno-miR-362-5p rno-miR-200a-3p rno-miR-136-5p rno-miR-340-3p rno-miR-29a-3p rno-miR-30c-1-3p rno-miR-455-3p rno-miR-370-3p rno-miR-483-5p rno-miR-27b-3p rno-miR-196b-5p rno-miR-543-3p rno-miR-184 rno-miR-221-3p rno-miR-503-5p rno-miR-381-5p rno-miR-505-5p
rno-miR-702-3p rno-miR-3547 rno-miR-3584-5p rno-miR-145-5p rno-miR-542-5p rno-miR-29a-5p rno-miR-369-3p rno-miR-409a-3p rno-miR-369-5p rno-miR-3593-3p rno-miR-10a-5p rno-miR-30d-5p rno-miR-136-3p rno-miR-150-3p rno-miR-148b-3p rno-miR-191a-3p rno-miR-127-5p rno-miR-133a-5p rno-miR-135a-5p rno-miR-378a-3p rno-miR-380-3p rno-miR-29b-3p rno-miR-322-5p rno-miR-3559-5p rno-miR-199a-5p
rno-let-7c-5p rno-miR-376b-5p rno-miR-30e-5p rno-miR-99a-3p rno-miR-206-3p rno-miR-384-5p rno-miR-219a-5p rno-miR-210-3p rno-miR-598-3p rno-miR-331-3p rno-miR-499-5p rno-miR-28-5p rno-miR-1249 rno-miR-450a-5p rno-miR-190a-5p rno-miR-107-3p rno-miR-139-5p rno-miR-33-5p rno-miR-431 rno-miR-1-3p rno-miR-181d-5p rno-miR-22-3p rno-miR-15b-5p rno-miR-196a-5p rno-miR-139-3p
rno-miR-203a-3p rno-miR-34a-5p rno-miR-300-5p rno-miR-34c-5p rno-let-7d rno-miR-30a-5p rno-miR-497-5p rno-miR-133b-3p rno-miR-532-3p rno-miR-143-3p rno-miR-337-3p rno-miR-423-5p rno-miR-374-5p rno-miR-433-3p rno-miR-30b-3p rno-miR-100-5p rno-miR-496-3p rno-let-7a-5p rno-miR-500-3p rno-miR-181c-5p rno-miR-378a-5p rno-miR-96-5p rno-miR-542-3p rno-miR-140-5p rno-miR-341
rno-miR-494-3p rno-miR-365-3p rno-miR-99b-5p rno-miR-106b-5p rno-miR-125a-3p rno-miR-188-5p rno-miR-495 rno-miR-301a-3p rno-miR-409a-5p rno-miR-125b-5p rno-miR-582-3p rno-miR-140-3p rno-miR-484 rno-miR-181a-5p rno-miR-224-5p rno-miR-667-3p rno-miR-322-3p rno-miR-223-3p rno-miR-19b-3p rno-miR-421-3p rno-miR-128-3p rno-miR-652-3p rno-miR-92b-3p rno-miR-30b-5p rno-let-7c-1-3p
rno-miR-1-5p rno-miR-3544 rno-miR-483-3p rno-miR-202-3p rno-miR-23b-3p rno-miR-103-3p rno-miR-328a-3p rno-miR-20b-5p rno-miR-196c-5p rno-miR-30c-2-3p rno-miR-154-5p rno-miR-30e-3p rno-miR-1949 rno-miR-328a-5p rno-miR-466b-2-3p rno-miR-190a-3p rno-miR-1188-3p rno-miR-27a-3p rno-miR-142-3p rno-miR-15b-3p rno-miR-345-5p rno-miR-298-5p rno-miR-872-5p rno-miR-195-5p rno-miR-425-5p
rno-miR-152-3p rno-miR-466b-3p rno-let-7e rno-miR-290 rno-miR-324-3p rno-miR-466b-5p rno-miR-30d-3p rno-miR-26b-5p rno-miR-199a-3p rno-miR-582-5p rno-miR-194-5p rno-miR-342-3p rno-miR-125a-5p rno-miR-29c-3p rno-miR-664-3p rno-miR-433-5p rno-miR-3562 rno-miR-652-5p rno-miR-212-3p rno-miR-532-5p rno-miR-133a-3p rno-miR-18a-5p rno-miR-411-5p rno-miR-331-5p rno-miR-337-5p
rno-miR-410-3p rno-miR-329-3p rno-miR-126a-5p rno-miR-93-5p rno-miR-24-2-5p rno-miR-17-5p rno-miR-3549 rno-miR-376c-3p rno-miR-539-5p rno-miR-151-5p rno-miR-202-5p rno-miR-214-3p rno-let-7f-5p rno-miR-144-5p rno-let-7i rno-miR-150-5p rno-miR-2985 rno-miR-340-5p rno-miR-434-5p rno-miR-101a-3p rno-miR-350 rno-miR-7a-1-3p rno-miR-511-3p
